Organism: Rattus norvegicus
Source: Alliance of Genome Resources disease annotations
Evidence codes: IEA electronic annotation

Associated genes (7):
- Igf1 (insulin-like growth factor 1): marker via orthology, IEA based on IGF1 (Hsa)
- Igf2 (insulin-like growth factor 2): marker via orthology, IEA based on IGF2 (Hsa)
- Igfals (insulin-like growth factor binding protein, acid labile subunit): marker via orthology, IEA based on IGFALS (Hsa)
- Igfbp3 (insulin-like growth factor binding protein 3): marker via orthology, IEA based on IGFBP3 (Hsa)
- LOC120093860 (phosphomannomutase 1-like): implicated via orthology, IEA based on SEC53 (Sce)
- Pmm1 (phosphomannomutase 1): implicated via orthology, IEA based on SEC53 (Sce)
- Pmm2 (phosphomannomutase 2): implicated via orthology, IEA based on PMM2 (Hsa), SEC53 (Sce)

Disease: congenital disorder of glycosylation Ia
A congenital disorder of glycosylation I that is characterized by a severe encephalopathy with axial hypotonia, abnormal eye movement, pronounced psychomotor retardation, peripheral neuropathy, cerebellar hypoplasia, and retinitis pigmentosa and has material basis in homozygous or compound heterozygous mutation in the gene encoding phosphomannomutase-2 on chromosome 16p13.
Identifier: DOID:0080552
Synonyms: carbohydrate-deficient glycoprotein syndrome type 1A; carbohydrate-deficient glycoprotein syndrome type Ia; CDG1A; CDG Ia; CDGIa; congenital disorder of glycosylation 1a
Parent terms: is a congenital disorder of glycosylation type I; is a autosomal recessive disease
